protein import
Homo sapiens, miEAA, miRPathDB GO Biological process mature

microRNAs (27):
hsa-miR-324-3p, hsa-miR-16-5p, hsa-miR-155-5p, hsa-miR-148a-3p, hsa-miR-668-3p, hsa-miR-23a-3p, hsa-miR-141-3p, hsa-miR-615-3p, hsa-miR-126-3p, hsa-miR-22-3p, hsa-miR-125b-5p, hsa-miR-495-3p, hsa-miR-27a-3p, hsa-miR-15a-5p, hsa-miR-221-3p, hsa-miR-205-5p, hsa-miR-195-5p, hsa-miR-200a-3p, hsa-miR-199a-5p, hsa-miR-149-5p, hsa-miR-378a-3p, hsa-miR-125a-5p, hsa-miR-181a-5p, hsa-miR-708-5p, hsa-miR-15b-5p,
hsa-miR-451a, hsa-miR-29b-1-5p
